microRNA set: GO0030154 cell differentiation
Species: Rattus norvegicus
Database: miEAA, miRWalk GO mature

microRNAs (11):
rno-miR-30c-5p, rno-miR-29c-3p, rno-miR-34a-5p, rno-miR-290, rno-miR-96-5p, rno-miR-133b-3p, rno-miR-146a-5p, rno-miR-9a-5p, rno-miR-29a-3p, rno-miR-182, rno-miR-133a-3p
